# Ragulator complex

Organism: Candida parapsilosis CDC317
Source: Gene Ontology annotations
Aspect: cellular component
Evidence codes: IEA electronic annotation

A vacuolar membrane-anchored guanine nucleotide exchange factor (GEF) complex for the Rag GTPases (Gtr1-Gtr2 GTPase complex GO:1990131) in TORC1 signaling pathway. In human, Ragulator is comprised of the membrane anchor subunit LAMTOR1 (Meh1p in S. cerevisiae, Lam1 in S. pombe), a GEF subunit LAMTOR2 ( Slm4 in S. cerevisiae , Lam2 in S. pombe ) , LAMTOR3 (no S. cerevisiae ortholog identified, Lam3 in S. pombe) , LAMTOR4 (no S. cerevisiae ortholog identified, Lam4 in S. pombe), and LAMTOR5 (no S. cerevisiae or S. pombe ortholog identified).

Genes annotated directly (1):
- CPAR2_212950 (uncharacterized protein): part of, IEA

Identifier: GO:0071986
Synonyms: MAPKSP1/ROBLD3/C11orf59 complex; Rag GEF
Parent terms: is a guanyl-nucleotide exchange factor complex; is a membrane protein complex; part of vacuolar membrane
